Factor: SP140 (SP140 nuclear body protein) (part 6 of 6)
Species: Homo sapiens
Database: GTRD 20.06
Method: at least one ChIP-seq meta-cluster of the factor in the promoter, -1000 to +100 bp from the transcription start site

Bound genes, continued:
PWWP3A, ZNF444, NEK8, ENSG00000242598, ENSG00000259251, ZFP28-DT, ENSG00000214772, ENSG00000219700, SYT16, TMEM175, IL4R, ENSG00000270960, MAPKBP1, SSRP1, AC004160.1, RMDN3, ENSG00000255838, ENSG00000225194, SARAF, LOC101927609, MTA2, ENSG00000258754, TMEM220, TFF3, CTBP2P4,
HCCS-DT, AKT2, CTF2P, SMPD4P1, TLCD5, TRIM5, DNAH10, CNPPD1, PTGFR, SLC22A15, NAB1P1, DNAH1, POLR1A, CCNDBP1, AL157871.6, SDHAP2, PHF24, IFT52, RPL12P3, MEX3C, BMP7, OPTC, ENSG00000196656, AUTS2, KIF3B,
YWHAQ, ENSG00000259650, TMEM229A, REL, AC011468.5, PHF20, SIRT2, EXTL3, ENSG00000215909, ENSG00000278948, FKTN-AS1, ENSG00000225282, LINC02248, AC016152.1, PRORP, ENSG00000243352, SIX3, TMEM163, SSBP3, BBIP1, ENSG00000267737, TRIL, AF064858.3, FREM1, GEMIN6,
SRD5A3-AS1, LDHAL6B, DDX47, THUMPD2, ENSG00000233639, HAUS1, ISY1-RAB43, MADCAM1, SBNO2, ENSG00000272994, TMEM221, ENSG00000232897, NDUFS8, LMO2, HMGXB3, TNC, THAP10, SPATA33, ANAPC13, THTPA, ENSG00000253535, MIR4497, ENSG00000266575, RASGRP4, CETN3-AS1,
CHRD, ENSG00000234350, PEG13, PARP9, TRIM80P, FAIM, AC006947.1, SPAG9, RNFT1-DT, EIF5B, IRF2BP2, FES, IL17RC, NAT10, ATAD3A, NKX3-1, BAZ2A, ENSG00000248955, LINC01531, DRAP1, PKLR, SPPL2B, FAM13B, ENSG00000259720, LOC105370047,
CDC42SE2, EXPH5, CYBRD1, RAB5C, PCYOX1L, YWHAQP5, LOC100420127, BOD1L1, HMBOX1, CAPN5, LNCATV, ENSG00000241621, ENSG00000235944, METTL6, TM4SF18-AS1, AC008760.2, ENSG00000239539, BCS1L, ODF4, GIT2, ENSG00000259050, ENSG00000272525, NLRP14, ENSG00000250574, CALD1,
TNFAIP1, LINC01431, SACK1B, ENSG00000271362, SLC1A2-AS1, MIR3150BHG, TAB1, ENSG00000257271, LARP4B, RNLS, ZSWIM4, RGS2, P2RX2, MICOS10-DT, GTF3C1, XPNPEP3, MARCHF3, MOV10, ARHGAP21, CNTNAP5-DT, AC104135.1, ENSG00000219891, LINC02321, WNT2B, ACTG1,
TBXA2R, AP005131.3, TXNDC9, RCAN3, LOC124900589, ST8SIA6, ZFAND3, UBE2O, ENSG00000248336, ARRB2, SYNE2, ENSG00000176007, TPO, CCDC34, ABCF3, SMIM14, PCOLCE, RAD51B, SCNN1A, AC073176.1, SLC39A4, MIR5093, POLR2D, MYO10, FECH,
F3, AGGF1, GDA, HAAO, CBY1, CENPA, RRM2P2, MIR136, B3GAT1, SLTM, DYNC1LI1, CRYBB3, BRWD1P3, DHRS4-AS1, CCDC200, ENSG00000240006, ZNF516-AS1, LINC02925, KANK4, TAF1B, SNX10-AS1, C11orf21, PRSS23, AC091588.1, MIR597,
LRP11-AS1, ZNF407, CPT2, UVRAG, KCNA2, P2RX6, ENSG00000213376, RPS2P33, BRDT, CTDSP2, AP000640.1, GCATP1, INPP5K, ENSG00000223745, ENSG00000259929, FSTL4, ENSG00000250432, SCAMP4, SYCE3, HSPG2, PILRB, TFIP11-DT, PIRAT1, KCND2, SEPTIN7P6,
COPS5, ETNK1-DT, ASS1P2, MIEF1, AKAP1, MATN2, RDH13, CEP57L1, TWNK, MAP7-AS1, KCNV1, DEPDC1, CFAP300, CELF3, ENSG00000213104, AC006065.3, ENSG00000254114, AC007423.1, AL391262.1, COL5A3, GTF2E1, CRHR2, ZMIZ1-AS1, RITA1, SESN1,
PUM2, RNU6-878P, APBB1IP, AL162171.1, LIN28B-AS1, EPB41L1, AP001469.2, LRRC8D, IPO5, CCNA1, ENSG00000269026, MPPE1, FAM3D, ACAD11, ANGPTL6, TMEM208, PLEK2, MEIS2, FOLH1, UNC45A, CFAP53, MIR648, SIGLEC7, UCHL3, SEC13,
STIM1, RPL19P13, ENSG00000213386, YY1AP1, ZG16, IL11, AC125421.1, ENSG00000213857, SENP5, GPR6, EPHB1, COL14A1, KRI1, ARHGEF11, JDP2, PCDHA7, CCDC9B, DNASE1L3, DNA2, ZNF148, ENSG00000237874, RAP1GAP2, PRKCE, AC087752.4, AC001226.1,
ENSG00000197536, TTC6, GSK3B, ENSG00000253810, AC006205.1, ENSG00000271275, ENSG00000227072, ENSG00000260669, SNAPC4, MIR4458HG, AC004466.1, C2CD3, RN7SKP152, PYCR1, AL355306.2, SPINDOC, ENSG00000276089, GRIK3, ENSG00000279073, ZNF202, SPATA18, LINC01840, PPM1M, ENSG00000249307, LINC02241,
ENSG00000272162, ENSG00000255145, DDX4, ENSG00000183308, MRPS12, PPP1R36, ACTN1-DT, HMGB2, EPG5, MIR601, CBFB, PAX4, TFE3, AL161668.1, GNG4, ENSG00000260341, TNFRSF13C, TMEM41B, EBF4, ENSG00000213205, TEAD4, MIR7848, FRG1-DT, ENSG00000122872, C19orf25,
ENSG00000266208, OCIAD2, BRD9P1, GJC1, ANAPC10, PLPBP, ITGB4, ZBBX, WFS1, ENSG00000272853, ENSG00000268266, PCK2, RNF168, MCM10, MUC16, BPIFB1, KCNMA1, NQO2, PGCKA1, PTPRS, TCF3, SMURF2, SYNPO2, CAPRIN2, NHSL1,
GLRX2, GATA6-AS1, SNORD115-10, FASTK, ARPC4, MRPL44, ENSG00000258033, ST6GALNAC2P1, ETNPPL, APTX, ENSG00000258012, TTN, HEY2, PTK2B, ENSG00000277469, ENSG00000279121, FXYD4, CNNM2, ABCB10, MED22, ICMT, ZBTB2, PTCHD3, ENSG00000232203, AC139887.4,
ENSG00000245904, SLC25A39P2, CCL11, MRPL58, SOX13, AC012313.9, ILDR1, UNC79, NRP2, ZNF320, ERC2, PPP1R14B, SNORD62B, BCKDK, TSPY15P, PLEKHG2, PCSK2, ENSG00000270929, CRMP1, RUFY2, XK, RSPH3, LRRC42, SDHB, ENSG00000228966,
BLACAT1, ERO1B, PARP6, TAS1R2, PRKCB, ESCO2, MED28-DT, TBC1D1, S100A7P1, LARGE2, SIN3A, TBC1D3P6, TACC3, SLC30A7, ENSG00000257155, KBTBD11-OT1, SAR1B, SMIM10L2A, LINC02684, AC005757.1, FAM149B1P1, PXDNL, DHRS4, PTCH2, GPHB5,
ZNF83, ENSG00000246095, ZNF56P, SNURF, ENSG00000233656, TMTC4, ENSG00000272801, DCP1A, ENSG00000249738, NSMCE1, DNTT, NOA1, MIR6090, Metazoa_SRP, BORCS8, BANP, TRPC2, CAD, ENSG00000248780, UBE2DNL, GOT1, RBMXL1, DAAM1, CDC25A, RHEBL1,
SMC2, SERPINF1, CRIPT, HDIP1, IRF7, GNPDA2, RHBDD3, AC005381.1, FRMD3, AOC1, TEX26-AS2, UNC5B-AS1, ABCA17P, AC008406.1, CDH11, PHKA2, CCDC159, AL591848.3, SLIRP, PLEKHG4B, ENSG00000265574, ZNF559-ZNF177, KCNK5, PHLDB2, TSHZ3,
DTD1, ENSG00000224887, ENSG00000224358, MOB3C, MAL2, LINC02268, DENND2B, MARCHF6-DT, AC010139.1, TRIP4, LINC02226, DYNC2I2, EIF3L, TRIM56, ENSG00000242613, RNY3, MNX1-AS2, ENSG00000255339, ENSG00000230500, PSMB7, DLG4, RASL12, RN7SL835P, VENTXP2, ENSG00000243915,
ENSG00000234323, ENSG00000264714, ENSG00000236643, LARP1, NOLC1, MFSD8, AFG2A, GCSH, TFR2, GAS2, POLR3B, VIRMA-DT, ENSG00000253852, DAP-DT, MIR1286, PHLPP2, KRT18P7, AF213884.3, SLC37A1, SLC38A7, STAT5B, SNHG21, ENSG00000181355, BARX2, MED20,
PCP4, AC069503.1, CAAP1, ENSG00000213383, AC009686.2, SLC67A2, PPP1R9A, KRT13, STON2, SNRK, FAR1, MGA, NQO2-AS1, SREBF2, KRTAP10-6, SLC38A4, FN3K, ADCY3, EFNA1, CARD11-AS1, TKTL2, ENSG00000278952, SLC9B2, ENSG00000235816, CASP9,
RNU6-180P, STX17, SHOX2, GNAI1, EXO5, ZHX2, UBE4B, SNX6, DNAI4, SNRNP40, LCLAT1, AF111167.1, NDUFB11, ANKRD23, ZNF667-AS1, FLCN, C15orf61, SEC14L2, ENSG00000267245, MYL4, RNA5SP124, ENSG00000230005, SP8, CORO1C, MAP3K10,
ENSG00000226693, RPS12P20, ENSG00000233695, ABI2, ENSG00000260430, ZBTB20, LDLR, ENSG00000225358, COL12A1, PLEKHO1, ZSCAN31, AC022447.6, AC018755.1, SCARF1, GASK1B, NIP7, MYB, MYO15B, CMYA5, ENSG00000267990, MSMP, LAMC3, DGUOK, LOC124900188, MPHOSPH9,
RAET1G, TBXAS1, EMG1-1, NBR2, SMOX, SMC5, AC073257.2, ENSG00000120341, FLT1, CIB3, ENSG00000203387, RNU6ATAC7P, GPATCH11, KATNB1, AC027763.2, TAF9, FGF9, KRT9, PIGC, ITIH5, MIR5195, ENSG00000263326, TTC29, SNX11, ENSG00000269961,
KITLG, ENSG00000268823, BBS5, AADAT, DNMT3L, FBXO22, UBL7-DT, ENSG00000250247, ENSG00000213277, SLC8B1, ENSG00000249360, SERINC4, USP31, RNA5SP332, ENSG00000270512, GLDN, ENSG00000235189, AC027088.2, PDHB, ALKBH2, MCF2L, RNU4-32P, UBE2V2, TATDN1, ENSG00000227203,
ADD2, LOC105373974, CRIPTO, MYO6, ENSG00000277694, ENSG00000233588, MPHOSPH6, HINT1, LINC01679, CTAGE7P, ZNF239, TRPV3, KRT18P23, NTAN1P2, CDK16, IRAK1, LINS1, MTCL3, ADIPOQ, ENSG00000249013, AC090696.1, FAM167A, ENSG00000181511, AMFR, PJVK,
NUBPL, BSN-DT, MTRF1LP1, LOC100418885, ENSG00000279048, WTAPP1, EIF4E3, AP003717.1, AC022034.4, SSTR5, LGALS12, STARD3, AL137127.1, ENSG00000275157, SENP2, ATXN7L1, P3H2, MAP2K4, ACTN1, FAM47E, ENSG00000231743, ENSG00000225506, POLDIP3, CFL2, SLC25A12,
SSTR5-AS1, TRPV5, STYXL2, ENSG00000282827, HMGB3P28, PML, BBS4, AC098828.2, TRHDE, AC108025.1, HOMER3, HMMR, PCDH19, ENSG00000237934, TMA16, ELFN1-AS1, RPGRIP1L, CLMB, FAM171A1, APCDD1L-DT, GNB5, HACD3, ENSG00000204685, PPP1R14B-AS1, ENSG00000239408,
UQCC6, ITIH1, ENSG00000279173, CDH1, GDF6, AC074011.1, LOC124902573, MYO19, DYNLT2, RNU6-199P, LOC124902013, TIAM2, RPAP1, ENSG00000235415, TMC2, USP30, ENSG00000216523, UNC5C, GSK3B-DT, CHLSN, CKAP2L, SENP8, NUDCD3, FBXO21, USP13,
FRMD3-AS1, FMNL3, EXD2, COA7, AL355482.2, LOC105371508, PFDN2, LOC124904695, LINC00424, AC079949.2, LINC01779, ENSG00000272139, CYTH2, PPIEL, ENSG00000249212, ALK, ARHGEF40, TTLL1, LMO4, LOC100131465, VXN, RPS6P25, PALLD, GRIA1, IQCH-AS1,
THYN1, SORCS1, POLRMT, TNNT3, PISD, ZHX1, VRK2, PCNX2, CCNE1, DOCK11, MIR1285-2, ENSG00000232185, AC010969.1, FOS, RNU6-797P, NLRP6, AC004801.3, ZSCAN12, ADGRG5, SPEN-AS1, PCDHGA11, SIPA1L1, ENSG00000264545, LMO7, IFITM2,
BNIP3, VSIG10, C1QTNF9B, TSPAN5, AVPR1B, RNA5SP425, CD40, MBD4, ENSG00000258793, KANSL3, ENSG00000231304, ENSG00000235095, ENSG00000242960, PRKDC, ENSG00000215440, SLC15A4, TRAK1, ADIPOR1, FIGNL1, ENSG00000279035, KIAA1614, ACTR2, AHNAK, KIF2C, SAP130,
EXO1, CRBN, C19orf81, MIR6790, MSL3, ENSG00000251583, HYAL2, TMSB15B, RN7SL346P, ENSG00000225969, AC113189.1, MATCAP2, ARHGAP44, SLC29A1, TNKS, PSPH, ATP5PO, AC135178.2, ENSG00000261056, PELP1, TBC1D13, SRD5A3, GNL3, TACR3, AC074032.1,
GCSAML, DDX41, INTS6L, MIR4638, USP29, TNS1, CCDC92, RARB, OLFM3, GAD1, TBCEL, DNAJC13, CHMP1B2P, AC099684.3, ENSG00000275161, ZNF662, MIR6874, CAMTA1, PLAUR, TSPYL2, NCAPG2, PLEKHD1, DNMBP, UGCG, ENSG00000246982,
PRICKLE2, TREML2, DPY19L4, NTF3, ENSG00000254518, MIR3194, ENSG00000280222, AP002856.1, WASL, ENSG00000270993, STK4-DT, GCC2, RSKR, STRN4, KRT8P11, ZNF786, NCBP2, DNAAF5, GATA3, ENSG00000176243, ENSG00000250715, FCHSD1, ZNF747-DT, ENSG00000251356, BDKRB1,
TMEM147-AS1, ENSG00000258128, CANT1, TUBGCP2, C19orf48P, LACTB2, GSDME, STOML2, LTO1P1, PPP1R13B, AC068389.2, DCUN1D2, PITPNA, ENSG00000254064, SLC26A6, RPL37P20, Z82202.1, MIR4536-1, NLGN3, LHX9, GDAP1L1, CLHC1, OR2T4, BRMS1, TRPC6,
AGO2, ERMARD, MEAK7, UPK3A, MTERF2, ENSG00000270775, P4HB, CA3, MALRD1, TRIM59, IGFL4, ENSG00000228430, LOC105372969, BUB1B, ENSG00000237264, PYURF, MIR3147, TIGIT, LOC100419318, ENSG00000237580, OLA1P2, RPS2P34, TEX29, ENSG00000254454, MTO1,
DIS3L2, KIAA0586, MIPEPP3, ASNSD1, ENSG00000254244, FAM114A2, AP001266.2, ZZEF1, NOL8, GRHPR, DNAJC22, ZNF426, IFT88, PASD1, STAM2, CDH13-AS2, ENSG00000280850, ENSG00000226507, RNF186, LINC01359, GGA2, ENSG00000213730, AL138762.1, PCDHGA3, AC009065.5,
CATIP-AS1, ARHGEF25, ARHGEF15, CXCL6, ENSG00000213946, AC090607.5, SCNN1D, ENSG00000280331, ENSG00000266296, ATP6AP1-DT, KRT8P28, A4GALT, ENSG00000225670, COL4A2, ENSG00000249808, RALGPS1, ENSG00000251204, ZNF594, DCLK2, ENSG00000259404, RNU6-2, NUDT18, TAF5LP1, PLXNA4, ENSG00000251196,
CLSTN3, ENSG00000227492, DZANK1, LINC01500, LRRC47, SULF2, AIFM1, CFAP410, RPS26P45, MGAT5B, ENSG00000229758, MIR4269, AC040934.1, DNAH2, ZSWIM3, MED30, SLC10A7, MIR4508, ENSG00000269473, SPATA4, MIR615, ENSG00000236857, HMGN2, TSNAX, BACE2,
PDLIM7, AC022113.1, ENSG00000214041, SLC7A7, ENSG00000274051, ENSG00000215353, MS4A18, TOMM5, MYL6B, UNC93A, BCRP2, LOC101060000, DYNC1I2, ATP5MC2, LINC00667, DCBLD1, AKNA, NEK4, ZNF362, TCFL5, ENSG00000257359, GALC, CYP4F2, ENSG00000274114, CCDC126,
LRRC27, PARD3B, MIR7843, FAM220A, ERGIC3, KLHDC8B, ENSG00000237784, CLTCL1, LRRC37A11P, PPRC1, BORA, LYPD1, CFAP73, ENSG00000267725, THAP9, ENSG00000234709, INSL6, ENSG00000200488, AC079766.1, BZW2, C1S, UROD, BRD8, IQGAP2, RN7SL482P,
ENSG00000224629, SPACA7, RSPH14, ENSG00000264914, ENSG00000249219, MIR4475, CAST, ENSG00000273908, TLCD3B, AC117500.3, CDH8, CNGA1, SARS2, AC068768.1, OLMALINC, ESF1, MAN2B2, AC007637.1, ENSG00000232553, ENSG00000275939, SENP3, HAPSTR1, BEND6, GARIN5A, DIO3OS,
SCNN1B, CHIC2, ENSG00000213149, GGN, DPY19L1, ENSG00000265735, HOMER2, ZNF841, ENSG00000214347, ENSG00000233674, ABL1, ALMS1, CCDC169, FHOD1, ENSG00000223774, CAPN13, ENSG00000280240, RXRG, TGFBRAP1, SLC38A6, SMARCC2, ENSG00000278966, SORD, CCDC28A, TOR1AIP2,
HPS4, AP000553.2, TMEM126A, CDK13, ENSG00000249740, MRPL52, ENSG00000257411, ENSG00000242337, TTLL13, MON1A, MPV17, FDX2, ENSG00000251396, SAG, CHRNB4, RNF216, ENSG00000236440, CTBS, ZNF630, TUBB1, ENSG00000279581, HTATSF1, TPCN2, ENSG00000276627, PCGF2,
ENSG00000274594, GPR78, Z98752.4, H3-4, ENSG00000230067, AL391869.1, PPP1R13B-DT, LZIC, LAMP3, ENSG00000265342, ACBD7, RBPJL, AC015853.2, TNFSF14, CRCP, ENSG00000255909, CASC2, TMEM132D-AS2, OTUD6B-AS1, SSB, RPL18P11, TFRC, LINC00945, NAA35, ENSG00000260000,
ATP5F1AP3, DNAAF11, AC092422.1, APOBEC3H, FKBP1C, HAUS2, LINC02965, ENSG00000181135, ENSG00000261965, ZNF496, MCF2, ENSG00000166104, IQSEC3-AS3, SUCLA2, PDXK, KLHL28, ZNF829, LAMC2, ANKRD6, UCHL5, SGTA, LOC105372143, RNU6ATAC18P, ENSG00000176183, MIR3158-1,
LAP3, RPL29, CA5BP1, DST, BLM, RNA5SP379, KRT18P9, AC108488.1, DENND5A, TBC1D22B, ZNF783, ITFG2, BCAR1, RNF111, PLPP4, EMC1, TCEA3, DLX1, ENSG00000213433, MISFA, ENSG00000264970, WDR26, ENSG00000237920, RNF212, MIR135B,
LDC1P, ENSG00000267199, ACAN, MIR6768, BRIX1, GOT2P6, AC131934.1, FAM228B, LDHB, PFKFB2, SYNJ1, C1orf146, ITK, ENSG00000275078, PCNX1, DBX2, UBE2J1, DSCC1, TBC1D15, ENSG00000232065, ITGAX, ENSG00000233691, ENTPD5, PPFIA2, GDPD5,
DBP, NUDT14, KLF14, ETNK1, ENSG00000254692, DDX23, TMEM218, SOD2, AC034102.7, LOC105369515, ZNF618, TPTE, SLC12A8, RPL5, PLAAT5, RPS2P1, BABAM1, CDC25C, ENSG00000254483, STRADA, STAU2, CLMN, AL354984.2, RAET1E-AS1, AC005162.2,
ENSG00000261608, PDE6G, ENSG00000283321, PLXND1, ENSG00000251348, MRGBP, ENSG00000223791, EPHA3, IGLV3-21, PGF, TRPM6, AP001025.1, FBXO6, DDAH1, ENSG00000215586, IREB2, TRIM14, ENSG00000248999, DNM3, GAS6, UNKL-AS1, PDIA6, RN7SL546P, AC231533.1, ENSG00000243085,
TTC28, ENSG00000238123, LINC02980, LINC01872, C2orf69P4, TMC7, AC092720.1, GSK3A, SHROOM3, UQCR11, B3GALT5-AS1, AL445307.1, AC134772.1, MGRN1, GTF2A1L, TBC1D8B, MIR3074, ZFP69, ST3GAL1, HTT, AGPS, KIF22, IGLVI-70, ENSG00000251193, GTF3C2-AS2,
RNU6ATAC2P, KCNK12, C19orf38, C8orf58, ZC3HAV1, MPZ, SSUH2, DOCK5, RAC2, EPN2, GPAT3, USP4, LNCMB2, STIM2, JRK, ICMT-DT, AFF3, MYO1H, TMEM87A, AL353732.1, PSMG3, TNIP2, AL354892.1, CAB39P1, ENSG00000267654,
RARRES2, ENSG00000231243, ENSG00000234695, IGSF9, LOC124904802, AC068790.6, SIRPA, CCR9, TLCD3A, ST6GAL2, MTERF1, CNTNAP1, PSKH2, RN7SKP144, NTRAS, TRIM29, GPR50, AL589923.1, DDX25, LOC105372988, ENSG00000270532, TOP1MT, ADNP2, MAGEA1, DNAJC28,
EFCAB10, PABIR2, ENSG00000267239, CFAP97D2, PINX1, TMEM91, ENSG00000231799, AC055811.3, ATP6V0A4, NAPA, LAMA1, ZNF471, SEZ6L2, PYCR2, ENSG00000267228, OPRK1, NSMCE2, ENSG00000188460, LINC00908, MFSD12, ENSG00000221990, ENSG00000267550, RASAL2-AS1, SPINK4, KARS1P2,
CABCOCO1, ENSG00000263096, C19orf67, RNVU1-22, AOPEP, RPP40, HIF1A, CLCN3, AC104794.4, CCDC170, FTH1P22, APOC4, LINC02764, POLR3E, TRO, ENSG00000177855, TNNC1, ENSG00000257800, BRI3BPP1, ST18, SVIL, ENSG00000271714, EHD2, IGF2BP3, C1orf52,
MAP4K3-DT, CCDC62, PTCRA, ENSG00000227036, DAPK2, RPLP0, RBBP9, PSMB3P1, CARHSP1, HPS1, CYP1B1-AS1, EBLN3P, RILPL1, PPM1G, IFTAP, SALL4P3, PDE8A, AC105206.1, RPGRIP1, ENSG00000257830, ABHD14B, GET1, ENSG00000215388, AC008115.1, ETNK2,
VHL, CHRDL2, RGPD8, ENSG00000239523, DLK2, CEP89, ARHGAP1, RMDN1, ENSG00000226945, ZNF19, EXOC5P1, LINC01990, ATIC, EXOSC5, AL034548.1, TESK1, HACD2, CD83P1, ENSG00000263063, ARPC5L, CTBP2, YBX3, TEX101, AL121578.3, REXO1,
PACRGL, INSYN1, HOATZ, ENSG00000261420, ZNF397, ACOXL, ENSG00000225727, ACE, LRIG1, CTNNBL1, RPS25, LOC100128052, PRSS8, LOC100419928, CREM, ENSG00000263311, CA12, GGT7, LINC00327, AC008897.2, PRSS35, KAT14, MAGED1, H2BC6, NDE1,
CRISP2, SMS, ENSG00000226859, ENSG00000272692, ACAP2, TSHZ2, HDGF, FBXO15, MSL3P1, ZNF408, ENSG00000253133, JAG1, ALG3, WDR45, CYP2F1, ZNF608, WNK3, RNU6-8, ENSG00000277502, EXTL2, B3GAT3, AC010536.2, DNAJC21, PLB1, CRYBB2,
TMEM268, SLC66A1LP, ENSG00000260641, EPIST, FARP1, CRLS1, ENSG00000224988, TCAIM, AC121761.2, VWA3B, TRIAP1, ENSG00000171714, ENSG00000213189, SLC9B1, PAQR5, ZNF534, ENSG00000280033, ACO1, WSCD2, MPZL2, BTD, ZNF24, EXOSC8, LOC100418888, RNU6-993P,
PHLDB3, FAABTP, DCAF12, SYT5, AC005324.5, ACAP1, PTH2R, FHIP2B, PSMG1, SNORD1C, TTK, RN7SL88P, CCN1, AC105046.1, AC011466.1, SPO11, ALG1, DOK6, LIG3, RNU7-124P, CIMAP1D, ENSG00000244039, ENSG00000226666, COL19A1, ACTN2,
FP325332.1, ENSG00000251521, TOR1AIP1, MIR4655, KPNA4, BCL7B, MIR486-2, AC254629.1, LINC00954, LINC02218, ENSG00000283182, BCAR4, C8orf76, S100A11, SLC36A2, RPS2P38, DACT1, OCRL, TENT4A, AC233309.1, DNAJA3, KTI12, KRTAP12-1, AC138230.1, HNF1A,
AC005912.2, CPNE2, ENSG00000239524, SRSF11, RCAN1, SMIM2-AS1, VLDLR-AS1, LRRIQ1, OSTCP1, LOC112268411, PRELID1P7, ENSG00000250359, EIF4A2, ZNF542P, PRRT2, ALG12, ENSG00000279827, AC011603.3, TMEM65, ENSG00000259707, RDH10-AS1, RBM42, CEACAM20, ENSG00000261553, POLR2E,
TTI2, GALNT6, RCAN2, CCDC178, ENSG00000250613, FBLN7, ZMIZ2, ENSG00000236869, LIFR-AS1, MACROH2A2, IGSF5, ERN1, MTR, SNRPF, TDRG1, FERMT1, CNTRL, GALNT14, ENSG00000245958, DUSP16, ARFGAP2, LOC100288172, ERN2, SACK1G, SAP30BP,
CACNA1B, TBCD, ANGPT4, ENSG00000225511, MIR6879, C1QTNF4, RAPGEFL1, ENSG00000235032, RAB40C, GRAMD2A, DNALI1, ENSG00000258427, PSMA1, CCNB2, PCDH10, EXOSC10, SPIN1, ENSG00000265690, ENSG00000224727, ENSG00000272663, MRTO4, TENT4B, SH2D4A, ASAP1, CDK6,
ENSG00000250339, NUMBL, PXMP2, PPP2R5E, ZNF552, ENSG00000237753, CTSL, ENSG00000262402, GRIA2, ENSG00000253785, LACTBL1, RGMB-AS1, REL-DT, IGDCC4, PPAN, ENSG00000269471, KCNIP3, NME1-NME2, ADARB2, AC012363.2, TSC22D1, RPL21P107, KRT24, AL117335.1, SNX30-DT,
ORC2, FOXM1, ZNF839, ENSG00000250343, ENSG00000259546, RN7SL832P, ZNF784, ENSG00000270411, SYNRG, ENSG00000279329, ZNF300P1, SMIM47, NOL4L, FAM20A, CCT6B, ENSG00000219088, PDGFRB, SNORD41, ENSG00000227288, SLFNL1, CCT6P2, NPHP1, SRRD, PIGR, MIR378C,
ENSG00000250645, JMJD7, MAPK11, ZFP30, RUNX3, DNAJA4-DT, ITGB3BP, LINC02809, POU6F1, PSMD8P1, CEP43, ENSG00000267640, ENSG00000237861, MIR7153, AP3D1, ENSG00000228366, AC003043.1, ENSG00000254673, ENSG00000253320, FGFR2, TRAF7, SHISAL2B, ENSG00000266920, KAZN, RNA5SP359,
PKP4, RNU6-1084P, KCNK6, TMEM167A, ENSG00000229666, HK1, CCNY, SYT10, HSP90B1, C19orf44, ENSG00000220666, SOX30, TIA1, ENSG00000227543, ENSG00000253884, AC100863.1, ENSG00000215452, GUSB, NOVA1-DT, AL691403.2, AC040174.1, ITPRID1, ENSG00000232354, CUX2, ENSG00000283403,
ENSG00000214460, PRSS16, MAST2, ACOT9, ENSG00000258463, HAND2, STRA6, MTDHP5, GUF1, ERCC8, GDAP1, CLIP4, CCDC186, TIGD2, BTN2A2, AC015712.4, ODF2L, Z95114.4, PSMD7-DT, UXS1, FRAS1, ZNF132, LOC100422497, HMGCL, MOB1B,
GRIPAP1, HMGCR, ENSG00000236278, SOCS6, AP001094.1, HPF1, FBLN5, CDH4-AS2, ANLN, ENSG00000265168, NTN4, ENSG00000176912, MYT1L, GLIS2, GSX2, SDE2, ENSG00000223657, MRPS21P7, SRFBP1, CENPE, ENSG00000215720, NCOA1, SRPK1, SLC25A3, ENSG00000237782,
PPT1, ENSG00000250979, TSLP, UNC5A, STAB2, AL122035.2, MCFD2-AS1, CACNA2D3, CEP55, FBXL19, FAH, ENSG00000273596, PCP4L1, MIR370, STAG3, MTHFD2P1, MIR130AHG, MIR4259, ENSG00000267332, ARL10, RUVBL2, ENSG00000270593, MUC4, DNAAF8, MIR548AL,
COL5A1, TRAIP, TMEM123-DT, ENSG00000259569, WWP2, HIC1, CHMP3, OSER1-DT, EMC10, ENSG00000281873, WDR72, ENSG00000269954, RNF2, GDPD2, FSCN1, STK17B, DNAH11, DCTN6, TNIP3, MSI1, P4HA2, BCKDHA, NOVA2, ENSG00000259555, CIRBP,
AC023403.1, CWC15, ENSG00000282836, PRKAB1, NFKBIE, MTOR, ENSG00000253396, POPDC1-AS1, ALOX5, NDUFA2, MXRA7, ATP6V1B1-AS1, AL590644.1, ZNF821, DIO1, BEND7, KPRP, AC024651.2, PFN2, WNT5A, ENSG00000258967, ZDHHC16, MYH11, ATP8B5P, ENSG00000245526,
DDX54, AP006287.2, ZNF317, CYFIP2, BIN2, AC080038.2, MANSC1, ENSG00000261514, ENSG00000238275, OGG1, TSACC, CSK, DUSP7, DIO2-AS1, GALNT3, CCDC12, RNF213, RAPGEF4, FCHO1, ENSG00000275559, LOC102723324, AMN1, SYNPO, GTPBP4, EVI5,
SMIM22, CYYR1, PKN2, AP5Z1, ST6GAL1, ENSG00000225365, SPMIP3, POLR2F, ENSG00000258380, CDHR3, DHX38, LINC01097, DNAJC16, ZBED5-AS1, ACOX1, IL6RP1, CENPQ, DPH5-DT, ADGRE3, ALS2, ENSG00000253390, ENSG00000218018, ENSG00000274430, ATP5F1C, APOBEC3A,
AC079336.1, NTHL1, KTN1-AS1, SRRM4, ENSG00000280537, ACTE1P, ENSG00000283189, AGO1, NOP16, ENSG00000267147, GAS1, POT1, CHTF8, ENSG00000215734, SEC14L3, ENSG00000271214, RAG1, KRTAP10-4, ENSG00000255575, RAB13, ORC6, KDM8, FOLR1, LINC00926, ENSG00000224751,
GALNTL5, AL050338.1, DIS3L2P1, RAD51AP2, PGGHG, GCK, ROBO3, CEP164, AL583856.2, SLC34A2, CCDC30, CACNA1G, MED7, RNU6-237P, RPL13P6, CLPTM1, AL360157.1, ENSG00000241257, ENSG00000237053, CALCA, DCTPP1, MIR124-2HG, ENSG00000251123, KRT78, TTC39A-AS1,
TBP, TOX2, AC007570.1, RHOQ, TRIM59-IFT80, PIEZO2, MALAT1, LINC00334, PARP8, GABARAPL1, GOLM1, HAGLR, STK38L, ESRRB, ENSG00000256464, MTFR1L, UTP23, DTNBP1, DDX19B, STAT6, LOC105377329, ADGRB3, ACVR1B, CILP2, ENSG00000257384,
ENSG00000267166, C10orf90, RPL19P6, LOC101929372, PPCDC, ABCG1, TMEM67, SOX7, NEURL4, MIR4291, ENSG00000188646, INTS4, SYCE1, FBXL7, LINC02396, AC104667.1, VIM, AL133406.3, ST8SIA4, RESP18, MAN2B1, RPL10AP9, KCTD13, AC092447.8, EIF4E1B,
ZBTB8A, ENSG00000232702, RPL39, MDH1, CPLX1, DTNB, RNA5SP21, ABRA, CYB561A3, ENSG00000215006, AC022167.2, PDE11A, EMC9, DAPL1, TNPO1, RNF157-AS1, TMBIM4, ARFGEF1, MYH10, ZMYM6, SLC15A3, KCNT1, ENSG00000267404, CSRP1-AS1, ZNF540,
PABPC5, RBL2, SCARB2, AP000919.4, ENSG00000270344, SPOCD1, PAN2, ARMC9, TGFB2, TMEM42, TEX26, ENSG00000260664, IGHVII-51-2, ANKRD2, ENSG00000224620, MIR646, SMG9, TICRR, MIR3177, USPL1, ENSG00000214266, MFSD11, SNORD15A, BMAL2-AS1, ANKRD28,
ENSG00000266648, ENSG00000273961, CCNB1, CISD2, STXBP1, RPL21P78, MIR6819, RAB40B, PRDM9, MYLK, ENSG00000250332, ENSG00000270494, ENSG00000261864, ENSG00000224458, ENTR1, RGMA, PDCD2, RNU1-134P, TEX36, LINC01635, LGR6, MED16, C6orf62, PABPC4, MON2,
KLF4, ABHD14A, RNF214, ABHD12B, NRF1, AC021678.2, PCSK7, ENSG00000249056, RGS14, RPS19, POGZ, CCDC112, TXNDC12, CAPS2, MAU2, MIR4740, NXNL2, MYO9B, AC078909.1, AC068580.1, ERLIN1, ENSG00000227028, ENSG00000267046, ALOX12B, ENSG00000230682,
RBCK1, EPCAM, VAX1, ENSG00000226557, IL6ST, DNAAF4, GRIN2B, ENSG00000248452, ASCC1, PDLIM4, ORAI2, GPALPP1, SNORD116-3, TUBG1P, KIAA1210, ERLIN2, VDAC1P13, CT75, COL6A2, HSPBAP1, FAM149A, LINC01210, KHDC1, RPL10, SNHG11,
AC016588.1, USP38-DT, ENSG00000283229, FCRL3, LOC124900399, ZNF875, ENSG00000255508, SLC1A1, CARD10, GRAMD1C, SNORD46, FAM186B, SYS1, ENSG00000236333, ARHGEF7, TNFRSF10B, AC013565.3, SLC25A51P4, EVA1B, AL121885.1, IL5RA, MGST1, ENSG00000254140, ENSG00000178836, CD27-AS1,
LSINCT5, COA6, CCDC169-SOHLH2, LINC00473, ERICH6, ALDOA, GCSHP2, ENSG00000267681, KIAA1217, LOC124900481, FHIP1A-DT, MIR6068, FAM197Y10, ISLR2-AS1, IFT122, AL133304.3, HGS, MLST8, ENSG00000269321, MOGAT1, ENSG00000273331, AL442125.2, RRP7A, RBP4, TMEM213,
MIR4436A, DPH2, ZNF594-DT, RET, ZNF436, BX255925.1, LINC00910, ENSG00000254305, ATXN7L2, LOC105374328, ZNF780A, INO80B, DCAKD, ENSG00000235101, ENSG00000232909, MIR6811, CUX1, RPL23AP15, HOXB-AS1, GALNT12, LOC100419447, PSAT1P3, VCF1, GSTM4, ENSG00000279273,
AP006748.1, DCUN1D3, MYOZ3, DOT1L, ENSG00000205105
